# phosphatidylglycerol biosynthesis

Organism: Saccharomyces cerevisiae
Source: YeastCyc, ConsensusPathDB

Genes (5):
- SCT1 (bifunctional glycerol-3-phosphate/glycerone-phosphate O-acyltransferase SCT1)
- SLC1 (1-acylglycerol-3-phosphate O-acyltransferase SLC1)
- PGS1 (CDP-diacylglycerol--glycerol-3-phosphate 3-phosphatidyltransferase)
- CDS1 (phosphatidate cytidylyltransferase)
- GPT2 (bifunctional glycerol-3-phosphate/glycerone-phosphate O-acyltransferase GPT2)
